tongue morphogenesis
Canis lupus familiaris, Gene Ontology annotations

The process in which the anatomical structures of the tongue are generated and organized. The tongue is the movable, muscular organ on the floor of the mouth of most vertebrates, in man other mammals is the principal organ of taste, aids in the prehension of food, in swallowing, and in modifying the voice as in speech.

Identifier: GO:0043587
Synonyms: lingua morphogenesis
Parent terms: is a sensory organ morphogenesis; part of tongue development
Child terms with annotated genes: fungiform papilla morphogenesis (2)
Aspect: biological process
Evidence codes: IEA electronic annotation

Genes annotated directly (2):
- CYP26B1 (cytochrome P450 family 26 subfamily B member 1): involved in, IEA
- INTU (inturned planar cell polarity protein): involved in, IEA

Further genes annotated to more specific terms (2):
HDAC1, SIX4
